Organism: Xenopus laevis
Source: Alliance of Genome Resources disease annotations
Evidence codes: IEA electronic annotation

Associated genes (3):
- lemd3.L (LEM domain containing 3 L homeolog): implicated via orthology, IEA based on LEMD3 (Hsa)
- lemd3.S (LEM domain containing 3 S homeolog): implicated via orthology, IEA based on LEMD3 (Hsa)
- serpinf1.L (serpin peptidase inhibitor, clade F (alpha-2 antiplasmin, pigment epithelium derived factor), member 1 L homeolog): marker via orthology, IEA based on SERPINF1 (Hsa)

Further genes annotated to more specific terms (208):
ace.L, adamts13.L, adamts2.L, adamts2.S, adipoq.L, adipoq.S, aebp1.L, aebp1.S, agt.L, agt.S, ano5.L, ano5.S, anxa5.L, anxa5.S, arpc2.L, arpc2.S, b3galt6.L, b3galt6.S, b4galt7.L, b4galt7.S, bank1.L, bdnf.L, bdnf.S, bmp1.L, bmp1.S,
c1r.L, c1s.L, c3.L, c3.S, cav1.L, cav1.S, ccdc134.L, ccdc134.S, ccl20.L, ccl20.S, cd86.L, cd86.S, cenpc.L, cfb.L, cfb.S, chst14.L, clu.L, col1a1.L, col1a1.S, col1a2.L, col1a2.S, col2a1.L, col2a1.S, col3a1.L, col3a1.S,
col4a5.L, col4a5.S, col5a1.L, col5a1.S, col5a2.L, col5a2.S, col7a1.L, col7a1.S, cp.L, creb3l1.L, creb3l1.S, crh.L, crh.S, crp.2.L, crp.2.S, crp.4.L, crp.L, crtap.L, crtap.S, ctss.L, ctss.S, cxcl10.L, cxcl10.S, cxcl9.S, cxcr3.L,
cxcr3.S, cxcr6.L, dse.L, dse.S, edn1.L, edn1.S, esr1.L, esr1.S, esr2.L, f2.L, f2.S, fas.S, fbn1.L, fbn1.S, fkbp10.L, fkbp10.S, fkbp14.L, flna.L, flna.S, flt4.L, flt4.S, gpx3.L, gpx3.S, gstm1.S, hgf.L,
hgf.S, hmgb1.L, hmgb1.S, hnrnpl.L, hnrnpl.S, ifitm5.L, ifng.L, ifng.S, il10.L, il10.S, il13ra1.L, il13ra1.S, il1b.L, il1b.S, il1r1.S, il6.L, il6.S, irak1.L, irak1.S, jak2.L, jak2.S, jam3.L, jam3.S, kdelr2.L, kdr.L,
kdr.S, lox.L, lox.S, lrp5.L, lta.L, lta.S, mbl2.L, mbtps2.L, mesd.L, mesd.S, mhc1-uaa.L, mmp1.L, mmp1.S, mmp3.L, mmp9.2.L, mmp9.2.S, mmp9.S, myh9.L, myh9.S, ngf.L, ngf.S, notch4.S, p3h1.L, p4hb.L, p4hb.S,
pdgfrb.S, pecam1.L, pecam1.S, phldb1.L, phldb1.S, plod1.L, plod1.S, ppib.L, ppib.S, prdm5.L, ptgs2.L, ptgs2.S, ptpn22.L, rbp4.L, rbp4.S, sec24d.L, sec24d.S, serpine1.L, serpine1.S, serpinf2.L, serpinf2.S, serpinh1.L, serpinh1.S, slc11a1.L, slc39a13.L,
slc39a13.S, snrpb.L, snrpb.S, snrpc.S, sp7.L, sp7.S, sparc.L, sparc.S, stat4.L, tap2.L, tent5a.L, tent5a.S, tgfb1.L, tgfb1.S, thbs2.L, thbs2.S, tlr2.L, tlr2.S, tmem38b.L, tmem38b.S, tnf.L, tnf.S, tnxb.L, tnxb.S, top2a.L,
vegfa.L, vegfa.S, vwf.L, wnt1.L, wnt1.S, wrn.L, znf469.L, znf469.S

Disease: collagen disease
A connective tissue disease that characterized by connective tissue disease that has material basis in inheritable defects in collagen.
Identifier: DOID:854
Synonyms: collagen diseases; collagen disorder
Parent terms: is a connective tissue disease
Child terms with annotated genes: Kniest dysplasia (2); Alport syndrome (5); osteogenesis imperfecta (44); Ehlers-Danlos syndrome (41); mixed connective tissue disease (10); scleroderma (110); epidermolysis bullosa dystrophica (4); polymyalgia rheumatica (10); Keloid (1)
